Organism: Homo sapiens
Source: ChIP-Atlas target genes
Method: ChIP-seq peaks within 5 kb of the transcription start site, averaged over public experiments; at most 1,000 genes are listed

Genes ranked by mean peak score (219):
RIPK1, BCAP31, ABCD1, MTRNR2L1, GNL3L, MFN1, ZNF623, ZNF595, FRG2C, ZNF577, ZNF572, UFL1, NDUFC1, NAA15, ZNF772, ELMO1, DUX4, SVBP, ERMAP, PYURF, PIGY, HERC3, NEK2, FZD5, NAPA,
CFLAR, CRY1, ZNF32, FRG2, ZNHIT6, ABHD2, MGAT3, ZNF439, OPLAH, CCDC88A, NINJ2, ELF3, TRIOBP, MPZ, STARD3NL, STAG3, GPC2, WDR74, CDK19, AMD1, AXDND1, VPS18, TRPC4AP, ZNF691, UAP1L1,
SAPCD2, IRX5, CRNDE, NEO1, ANKRD39, DNAJB4, SPATA9, RHOBTB3, TAP1, PSMB9, ZNF397, NDUFAB1, BRAP, ACAD10, DBP, DDAH2, DHX33, ZNF57, ANKFY1, COX5B, FGF13, C3orf86P, CANT1, ZNF22, EIF2S2,
GALP, TMEM164, SEC24C, TMEM43, CHCHD4, NUP214, LZTR1, FASTKD1, RAB18, TELO2, PTX4, ZNF669, LRIG1, SINHCAF, TRAF4, SMG1, NECAP2, HNRNPH1, TSLIG1, RBBP4, GAGE2C, GAGE2B, GAGE2A, GTPBP6, COG7,
MRPL40, HIRA, ACACB, SCAMP3, LZTS1, ZNF367, UBE2L3, PTN, PRAME, LYPD3, COMMD10, PPIL2, MTRNR2L2, MSH3, DHFR, CALCOCO2, EZR, COPG1, BAG6, APOM, SIRT4, ZG16, GSTP1, TYW2, ATG9B,
ABCB8, SCRIB, ZNF20, GP1BB, RAB32, VDAC2, PRKRIP1, IGFL4, BLOC1S6, P2RX6, H4C15, H4C14, LMNB1, ASIC4, AP3M2, MME, ZFTA, UBAP2, RNF168, ANKRD28, SPRY4, LRRC3C, VWA7, SLC6A9, SRRT,
SLC30A2, RTN3, RPL5, TPM4, EPB41L2, ZNF665, UFD1, CDC45, OPRL1, LKAAEAR1, RANBP3, PCDHGB2, PCDHGA4, DGCR8, CUL7, POLD1, RIMBP3C, RIMBP3B, CXCL2, SPDYE14, SPDYE10, TOP3B, IPO13, NCSTN, COPA,
SYCE2, PABPN1, NAGLU, UBE3C, RABIF, SLX1B, SLX1A, BOLA2B, BOLA2-SMG1P6, BOLA2, CREG1, USP6NL, PTPN6, NEDD4, EXOSC6, C12orf57, SEPTIN5, PHF19, ATP5F1E, MSH4, SMCO1, MRPL53, ZBED8, THAP7, RPS18,
B3GALT4, MCOLN1, POFUT4, PDF, H2BC5, H1-4, RALGDS, FTH1, DCPS, ZNF280A, GTF2H4, LOC114841035, FKBP2, DGCR6L, PSMD5, PPP6R3, RCC1, POMZP3, PAFAH2

Factor: ZNF75A (zinc finger protein 75A)
